Organism: Homo sapiens
Source: Harmonizome dataset Roadmap Epigenomics Cell and Tissue DNA Methylation Profiles
Set type: cell type or tissue
Association: gene-cell type or tissue associations by differential methylation of gene across cell types and tissues
Measurement: DNA methylation by bisulfite sequencing, MeDIP-seq, or MRE-seq

High dna methylation (577):
SHISAL2A, MAU2, NOD1, AQP7, FBXL20, TFCP2L1, TPT1-AS1, SUPT20HL1, ACTRT1, CLCN4, PYGB, LINC00885, CDHR4, SCN10A, ADGRG4, SNED1, TSPAN14, CIMIP2A, NACC2, RFT1, OPHN1, MIR338, MIR3065, PIK3R6, ADORA1,
TIMP1, DNAH3, LIM2, NEK8, VIT, KNCN, ALDH4A1, SLC22A31, CHM, ANKFN1, GLYCTK, DGKD, ADCY10P1, ADAMTS19, CAPN14, RBM47, TCF7L2, TREH, MYT1, TMEM59L, USP48, RBM19, LINC00523, TDRD9, TDP1,
ZNF282, ACOT12, TMEM94, CTSH, SH3RF2, TSTD3P, PLPPR2, SPACA9, CCNC, FYB2, CFAP92, KIF21B, STAB1, GLIS1, LOC100128361, IL4R, TBC1D1, HIP1R, HUNK, MAP2K6, UBE2J2, CBFA2T2, ZNF556, PTGES, WNT9B,
ACADVL, TGM3, KRT39, PRKACA, NINJ1, NFATC2, DHRS2, KLC4, SLC25A19, EIPR1, PHKA2-AS1, NFYA, ASF1B, NEK6, SLC6A6, ATAD2B, LOC100288778, GMEB2, THAP12, CHRNA6, PUS1, TSGA10, MXRA7, MED25, DGCR6L,
DCLK3, MBOAT7, KDM2A, GRK3, MIR139, CXorf38, CIROZ, CABLES2, TASP1, SLC22A7, COL22A1, MAPK10, IGFBP5, INPP5A, ST8SIA2, IFT56, SUPT5H, NLRP3, NCAPG2, CCHCR1, ESRP2, SLIT3, SLC8A1-AS1, RBL1, ZCCHC14,
ABRAXAS1, MAGEA1, DOCK9, DYNC1LI1, AFG3L2, TSNARE1, GTF3C1, MYLK, LGALS4, TMEM25, THBS1, C19orf44, CTAG1B, MLLT3, KRT17, PRSS8, TBATA, SMYD3, EIF4EBP3, BASP1P1, ITGB3, SHC3, TTPAL, FZD7, CGB8,
COPS7A, BIRC6, PHKA2, TMEM198, GMPPA, SNX29P2, NECTIN1, MSANTD1, SHB, ANKDD1A, BCL7A, ZNF664-FAM101A, CSPG4, WDFY4, PACSIN2, MIR1909, DAAM1, FGFR2, TOMM40, RNF5, KIF9, CSF1, FBXO10, KRT82, SMARCA1,
ANKHD1-EIF4EBP3, ARFRP1, AFG3L1P, EPN3, ZNF70, RPL7L1, ITPR2, PIGT, ST7, EIF4E1B, SIGLEC1, LOC100294362, IRAG1, PTGIS, LOC388849, NMUR1, NPTN, LOC100507391, UCMA, TRMT44, RILPL1, PWP2, C16orf90, PRPF31, THOC2,
AGXT, PDE11A, MFHAS1, DYNLRB1, EFCAB6, TTC6, NAA60, NOXA1, TTC28-AS1, CD164L2, GIMAP1-GIMAP5, ALG2, OVOL3, SAMD9, NIBAN2, LRRC27, FAR2, PROSER2, SYT1, GIMAP1, XYLB, DOP1B, TRAPPC12, SDHB, LTBP2,
ERBIN, CLMB, OSMR, CGNL1, NLRP1, IL17F, EDC4, RNLS, RARB, DHX37, FRMD8P1, RIPOR3, ATXN7L2, CCDC80, AGMO, AACS, CORO7, ZMYM5, RPS28, MAP3K3, HPS4, TSKU, LOC90834, CORO7-PAM16, GAK,
DPY19L4, ZNF532, TMEM51, NFE2L1, MKLN1, COL9A2, EPHX1, TNC, FHIP2B, RNGTT, MAP2K7, MCM2, PLCH1, CYS1, TBL3, RGN, ASB7, MYRIP, SLCO2B1, ZC3H12C, CNOT6, PLXNA2, MAGEA8-AS1, MAGEA8, GALM,
ATXN7L3, SLC41A3, JAG1, UBAP1L, LOC100506172, ACTN1, AAMDC, TAS1R1, MGMT, P2RY2, AGPAT4, DUSP13B, CCL17, HIBCH, RASSF7, RIBC2, SNX20, GPR137C, VIL1, DENND2A, CERK, BBS9, ST6GAL2, ABHD8, NDUFA13,
RELB, ATXN1, EMILIN2, SEMA4D, SNX29P1, KCNQ3, DKK3, PHF2, C20orf96, XPNPEP2, LOC644936, LETM1, CIMIP2B, SMAD5-AS1, ZNF670-ZNF695, CHEK1, SRP14-DT, IL6R, CPA2, NAT14, BEAN1, LINC03041, FBXO45, KIF26B, ESPNL,
CHRNG, SUN5, ZNF236, SMIM19, TRAPPC6A, C14orf132, XRN2, IFT43, KAZN, PTPN12, COLGALT1, FRMPD1, AMD1, FLJ23867, ZBTB37, GRIN3A, MRM3, PLD5, MMEL1, SYNGR4, LOC145837, FARP1, YJEFN3, VKORC1, ROCK1,
VASN, CCDC136, BCRP3, MAP6D1, POLR2F, TMIE, ASCC2, AMIGO1, APOBEC3G, NEDD9, CA5A, GRIK5, NUPR1, TLE5, RNF212, PLCB3, FLG, GNA14, IGHMBP2, STRA6, NUCB1, LASP1, UBASH3A, GALK1, SMOC1,
PHKG2, ZNF516, SIRT2, MOB1A, DVL2, NMNAT3, TXNDC5, CIT, MCPH1, LINC00051, MOGAT1, SSR4P1, SELENOW, E2F5, OR2W3, ADAMTS18, CYFIP1, ALKAL2, CHD3, ZNF827, HSD17B11, ZNF324, LAMA3, ATP11A, RAPH1,
SLC9A1, PDS5B, SEPTIN3, DVL1, SNX6, PVT1, EPB41L5, INCENP, ZNF488, ESRRA, EPHA5, MYL9, TBP, MYL3, TTLL3, AKAP6, AIMP2, SUMO1, DENND4C, CEACAM16, KATNB1, LUZP2, ASH1L, KMT2D, PADI3,
COQ8B, MPP2, TRAPPC10, PGLYRP4, AGPAT1, PPIL2, MAP3K14, TSHZ3, SLC25A48, ARHGAP24, TADA2B, PINK1, ODF4, ADAM8, IREB2, PRKCE, FFAR1, NME7, XRRA1, DDR2, EMC9, PRKAG2, HEATR5A, TAF4, ZC3H3,
PLS3, TBC1D14, BEGAIN, RIOX2, SLC4A1AP, CUX1, JAML, PER2, RASA3, SYNGR1, ZNF358, WBP1L, DHX34, SYN3, PHF8, ITGAV, NALCN, PRICKLE3, MAN1B1, KIF9-AS1, LINC00313, PLEKHG3, ZZEF1, CNKSR3, IPCEF1,
WDR37, CASTOR1, ASL, MYH11, ITPR3, CFAP144, RGS3, PREX1, KCNQ1OT1, AGO1, S100A16, CAMK2G, RTN4R, CLCN2, SLC22A11, POU6F1, MLLT1, ANKRD20A9P, TAGAP, LOXL2, ADAMTS2, MBTPS1, BPIFB2, AFAP1L2, ACOT9,
SRL, ENTPD4, CD82, MUC16, DNAAF1, ROBO1, IFT54, CYP4F22, GTF3C5, FAM151B, MCM4, WNT7A, UNK, LOC339803, OTUD3, HLA-L, HCG17, TSHZ1, OSER1-DT, FOXS1, SNX21, LCAT, CD226, RAMP3, MYH10,
LLGL2, SLC22A12, DRC10, EIF3A, YLPM1, PPP3R2, NCS1, MIR181C, BCORL1, MIR181D, RCC2, VANGL2, PADI6, ADAMTS14, ITGAE, OSER1, CIMAP1A, SOX10, HLX, COMMD5, SMYD1, TLDC2, GUSB, NDUFC2-KCTD14, LINC00359,
SYNDIG1L, REEP3, DNAJC27-AS1, PSD3, NCOA1, OR9Q1, UHMK1, EP300, PRR14, MIR548AI, DYSF, DOCK5, MKNK1-AS1, TMEM147, RGS7, ELMOD1, SETBP1, KRT71, CA4, PHACTR1, TRIM3, NCALD, ZNF250, PLAAT3, ATG4B,
SLCO2A1, EBF3

Low dna methylation (805):
MIS12, SAMM50, GNAI3, NDEL1, HECA, WDR13, ANP32A, C5orf34, TEX11, METAP1, ABLIM2, CLN5, PLA2R1, USP47, EFNA4, ZNF367, MIR941-1, RNF122, GRIN3B, GRM2, HES4, ZBTB42, ALG10B, RPS6KA3, C10orf55,
USP14, PLAU, LINC00273, RAB32, FAM66C, FPGT, GAP43, SENP7, PKD1P1, ARHGAP19, NAA30, PHTF2, C18ORF21, NOS3, KNOP1, NAT10, UGT1A1, UGT1A10, FAM8A1, UGT1A3, UGT1A4, UGT1A5, UGT1A6, UGT1A7, UGT1A8,
UGT1A9, SDHAF4, TMEM41A, ERBB3, C9orf163, NGLY1, LRRC8B, LOC113230, FBXO11, CDK2, PMEL, IGFBP7, PTDSS1, CFAP74, KCNT1, MAP3K8, RTTN, PTGES3, KAT7, SIGLEC16, HIPK1, FRS2, PRKY, CDHR3, MIS18A,
GGH, ZNF620, PRSS22, EIF3CL, DIPK1A, PPP1R3D, COPRS, CSF3R, RAB39B, NCOA7, DYNLL2, PDZD8, HAPLN4, PSAP, ALDH1B1, FAM217B, PSORS1C1, UBN2, ERAP1, NRTN, CERNA1, ATG3, ZNF433, RPS21, PSMC5,
MPIG6B, KLK12, LOC730102, SERTAD2, GLB1L2, NME4, GAB3, SOHLH1, PYCR2, TUBA1B, PCIF1, TCP11L1, LAGE3, ZNF75D, MOGAT3, AHCYL1, ZBTB10, DUX4L3, RAI2, LMO2, DMRTC1, VKORC1L1, MAGIX, CRYAA, CCDC120,
HSD17B14, KCND2, SLC6A1-AS1, ZNF541, RPGRIP1, CCN2, SYT12, AGPAT5, TEKT4P2, SPRY1, ACVR1, LRP10, BICDL2, PGM3, ACVR1B, PRKAR2B, SLC12A6, SCARA5, PSKH1, SERPINA10, USP51, PRDM10-DT, KIAA2013, CNGA4, PPCS,
PCDHB17P, DGAT1, CST7, PRELID2, PRR23A, FAM153CP, HTR3B, CPLX1, PSMD2, TBC1D24, RHOBTB2, ARHGEF6, FMR1, LIX1L, INPP1, VWA1, SMAD2, PLPP2, VPS26B, ANKAR, HCN2, CDIPT, ASF1A, SLC22A3, OLFM1,
MUC20, FAM182B, HSBP1L1, DENND6B, TTYH1, MUC5B, POU2AF2, DAPK2, PDCD7, SPMIP8, ADCY1, NEU3, CRCT1, ZNF763, AP1S3, SAT1, TBC1D15, FTCDNL1, RIPPLY3, CCDC106, ZBTB16, PDLIM4, ST3GAL6, MRGPRE, ZNF688,
NQO2, CCZ1, PGD, RPP14, SMOX, GLT1D1, ATP11B, SORT1, ILRUN, LINC00957, STK16, CHMP2B, NEIL3, FUT5, PFKFB2, TNFRSF10B, DCXR, PTPRH, XK, ATCAY, SGK3, HS3ST4, RNF24, DNAJC28, TAS1R2,
ENO1, NXF3, KCNN2, FAM193A, SLC35G2, ZFY, AUH, ADI1, TMEM64, GPSM3, ETF1, SLC2A13, RNF7, ZNF646, MCM9, FMR1-AS1, NRL, CRADD, KMT2E, EOLA1-DT, VAMP5, GLIS2, LPAR1, UBQLN2, KBTBD13,
SSTR5-AS1, KRT28, CCM2, MORN3, H3C11, AAAS, TEC, STK33, MIR548H4, WDR45, LHFPL4, GTF2A1L, MPV17L, CHAD, HRAS, GPRASP3, CANX, HDDC2, DLGAP2, ATP6V0A4, OAF, ENPP1, SSTR5, TMEM151A, FAM47B,
ADGRA1, CLIC4, CLYBL, FHL1, STX1A, PUM3, MRPS15, PNMA3, EFR3A, HAAO, ZNF580, CIMAP1B, MIPEPP3, ACBD7, SLC38A5, PTPRD, ARHGAP36, HCN4, LINC00200, NGRN, PANK2, TTLL13, LRIF1, CYYR1, KLC3,
WDR93, LINC00092, LOC100287834, CELF3, DGKE, CCNYL1, DCAF17, METTL8, IRAK4, PUS7L, DHFR, FCAR, ZNF813, AFAP1L1, NT5C1B, GATD3, PHF23, UBE3C, RNF215, MSI2, MAN1A2, TMEM268, GRM5, ARTN, PLXNA3,
NR0B1, SPIN1, U2AF1L4, CAPZA2, CHST1, PLEKHB2, CSK, PCSK7, TG, C1RL, FZD9, HMGB3, KLHL34, NPC2, DBN1, CIRBP, C6orf15, ARHGEF39, FRG1BP, MIR548A2, HLTF-AS1, HLTF, ZNF501, MESP2, EEA1,
PELO, CD68, ITGA1, FAM149A, NAA20, ADAMTS9-AS2, BMAL2, SCN3B, RASL10A, SEC14L5, E2F2, IAH1, ALKBH6, PRADC1, RPSA2, UGCG, SMARCD2, KL, LOC100134868, SMG1P1, INVS, PMS2CL, ARMC6, ATP5MC2, TMEM192,
KCNS3, PRR23B, LINC01547, RC3H1, PTPN2, PTPN9, TNFSF13B, SPESP1, PPP1R1A, SNHG28, COX8C, SMIM45, DMKN, TSSC4, HLA-C, MIR4479, RHBDL1, RNF166, EZR, MAFG, VCAN, NRIP1, NALF2, SEC63, ZNF682,
ZNF440, CADM4, LINC02897, TAF12, NT5C1B-RDH14, TPI1, DNAJA2, MAP2K4, HNRNPA1L2, USP4, KIFC1, NCAN, ANKRD26, NANS, TSSK6, SPPL2B, LMTK3, NUDT10, NRM, AMER2, SLC39A11, RBMS2, HBQ1, HELZ2, FAM168B,
EFNA2, RBFOX3, ZDHHC9, GLRA3, ZNF729, ACAD9, UBE2T, ETV3L, CDC73, WDR38, ENO1-AS1, TP53INP2, CTNNAL1, C8orf34, TCEAL3, FBRSL1, PLXNB3, TMEM164, EXO1, SLC17A3, ARL8A, CDADC1, AGRN, SLC25A43, FDX2,
SETD1A, BEX5, C2CD4A, CCDC28B, ZNF800, SRPRB, LINC00221, CILP2, MOCOS, TNFRSF13C, ACOT4, MLH3, ARHGEF10L, ANKRD12, ZNF410, GSTK1, DHX32, KCNT2, SETD9, NEURL1B, IGBP1, REEP4, TIA1, TMEM230, PTGR1,
ARMCX3, TMEM187, LATS2, MMP28, WDR44, MFNG, ARMC1, SHANK1, HOXB2, RPS6KB2, ERI3, MCF2, AK7, GABRG1, NT5C3B, PDE6B, LINC00421, MXI1, PLD1, ENOPH1, CNTLN, NFKBIL1, RAD21-AS1, BACH1, FXYD3,
RAD21, CALHM1, PTGER2, TANGO6, PTPN1, AFG2B, RNF44, HEBP2, XKR5, ADISSP, E2F7, MTMR7, ZNF879, TMEM260, ANKRD13D, FAT2, ZNF826P, DUOX2, MAPK13, CACTIN, MYH16, MPND, OTOG, WIPF1, MIR548F1,
RNU6-72P, FAM13B, MUC4, TSR1, DNAH11, AGAP5, BMS1P4, FRRS1, ABCF2, SCAND1, MAF, MRAP2, SH2D1A, FADD, BCL2L2, ABO, KPNA4, RNF151, IGSF21, NKAIN4, HIBADH, TXNDC15, NANOGNB, ZMYND10, ACCS,
ZNF182, CCDC149, PDE1A, FAM78B, COPS3, FANCG, POLE2, UBE2L6, CHN1, PIP5K1P1, SIT1, LYPD4, RGCC, HDAC3, MGAT4A, TSPAN16, FAM124B, IFIH1, ATAD3C, SUSD6, ARID2, TNPO1, MYOZ2, MAGI1, AOX2P,
PDZD4, CFAP299, SLC17A5, TEX2, NUDT1, ELK1, COP1, HSFX2, CDH22, MIR33B, ZSCAN1, BBLN, PPIA, GPD1L, LOC284933, SSX4B, IARS2, INGX, WWC3, ATL3, ADARB1, RIN1, SAC3D1, LINGO4, LDLRAD2,
EPHA7, IKBKG, RHCG, CCDC166, AFDN-DT, PYCARD, ADAM5, VBP1, UMODL1, GRIK2, GNS, MUC1, SNAPC2, YEATS2, IFFO2, HOXB5, DHRS7C, WDR1, SNAP23, MAPK8IP2, CCDC39, KLHL12, PRR23C, IRF5, FBXW9,
OCIAD2, MATN1, ABI2, STAG2, ADAMTS17, ESR2, ZNF707, PSMD12, RIOK1, LINC00235, PIAS2, ARMCX4, ZNF706, MAP4K3, PIAS4, UBE2W, PHF19, CSNK1G3, CD83, RABGGTA, WDR20, FERRY3, CACNB2, ANKRD30BL, SLA2,
MIR718, TNFRSF10A, KDM6A, PIK3C2A, LONRF2, MACIR, ANO1, UIMC1, CSTF1, SHMT1, ZGLP1, LOC285484, NDUFA11, HEXIM1, CEP85L, LMLN, GLUD1, PTGER4, GOLGA6L7, SLC1A6, LMO4, CD44, SCML2, GMFG, NDFIP2-AS1,
CCDC160, SLC9A6, PDGFB, ANKRD20A19P, SMYD4, RAB7A, EFNB2, NAA15, AHSA2P, VPS26C, SLIT2, SELENOI, COX4I1, UBOX5, AKAP19, LINC00494, TMT1A, WTAP, RBAKDN, CUL3, MSR1, RREB1, HMGA2, LARP1B, ARHGEF3,
NUDC, LOC100130331, EBP, MIR548AP, MCTP1, KIF5A, ZCCHC18, MRPS7, ASCC1, CDKN2D, TPTE2P6, TREX2, ZNF302, MFSD2B, OGFOD3, SRPK3, PRKAG2-AS1, PKD1L2, NTF4, DCAF12, IST1, MEI1, GJB1, POMP, KCNE2,
CADM1, CLEC14A, ZNF28, AHCY, SEPTIN6, TMEM50B, FAM30A, TRPV6, CATSPERT, TERC, GBE1, LAMTOR5, LZTS2, SYNGR2, NDUFB2-AS1, NDUFB2, POM121C, ADCY4, UBOX5-AS1, UMOD, GALNT6, PAX8, GPR32, LOC100268168, FAM47E,
SEH1L, PRRX2, GMDS, GPR39, ZNF569, GALNT9, PLIN4, DNAJC25-GNG10, GNG10, B3GNT6, ARHGAP39, ZNF219, RNF169, TNRC6B, TRPC3, C16orf96, IQCN, STOM, FLNA, RNF4, RGS6, CUL4A, UPRT, CCDC144A, TPO,
CD34, WDR5, MTCH1, PGRMC1, LILRA3, OR8U8, ZPBP, C1QTNF8, PHLDA1, LOC285692, KIAA1958, COMMD3-BMI1, SNX4, USP27X, COPG2, TSGA13, DIS3, CHIT1, ADAM18, UTRN, HIVEP3, NR1H3, HTRA1, SLC38A7, ASNS,
KANK2, STX10, UNG, CBR1, RNF10

Gene set: Primary hematopoietic stem cells G-CSF-mobilized Female RO_01508
